Set: 17q24.2 microdeletion syndrome ORPHA:529962
Species: Homo sapiens
Database: Enrichr library Orphanet Augmented 2021
Set type: genes associated with a disease
Resource: http://www.orphadata.org/

Genes (102):
CCAR1, TCERG1, ZNF644, ZFR, U2SURP, VIRMA, QSER1, SMARCA5, ZC3H13, CAND1, TLK2, UBR5, DNAJC2, PRRC2C, SBNO1, CDC5L, MMS22L, BAZ1B, NUCKS1, NAA15, LARP4, MTREX, KIF20B, DDX18, DNM1L,
G2E3, TPR, NUP155, BMS1, HNRNPR, SUPT16H, OPA1, MED13, IREB2, ZZZ3, THOC2, PHIP, DDX46, NAA25, NAA35, ICE1, CPSF2, TASOR2, CEP290, PRPF40A, FXR1, RBM28, TEX10, ANKRD17, PDS5A,
STXBP4, ORC2, UTP20, TRIM37, TAF2, ATAD5, EIF3A, PPP6R3, SREK1, MCM8, CLTC, BPTF, RIF1, AQR, BDP1, PSMD12, WDR43, ZMYM4, CEP83, PPP2R5E, RSF1, TRIM33, PAPOLA, XPO1, NIPBL,
KRR1, ANKRD26, FANCM, ZC3H14, SMC6, DDX52, PPIG, CPSF6, AHCTF1, RBM25, LRRC58, CDC27, NCBP1, RANBP2, RRP15, KTN1, MATR3, PRP4K, USP37, BCLAF1, INTS2, ESF1, HAUS6, DHX36, ADNP,
CEP295, PDS5B
